oxaloacetate tautomerase activity
Drosophila melanogaster, Gene Ontology annotations

Catalysis of the reaction: oxaloacetate = enol-oxaloacetate.

Identifier: GO:0050163
Parent terms: is a intramolecular oxidoreductase activity, interconverting keto- and enol-groups
Aspect: molecular function
Evidence codes: IEA electronic annotation

Genes annotated directly (2):
- CG5793 (uncharacterized protein): enables, IEA
- CG6028 (uncharacterized protein): enables, IEA
